# PMC6938365-pone.0226733.s019.txt--GATA2 GATA2

Organism: Homo sapiens
Source: Enrichr library Rummagene transcription factors
Set type: gene sets mined from supplementary tables of open-access papers
Resource: https://rummagene.com/

Genes (55):
- OSBPL3 (oxysterol binding protein like 3)
- ADK (adenosine kinase)
- HOMER1 (homer scaffold protein 1)
- SIDT1 (SID1 transmembrane family member 1)
- PIP5K1B (phosphatidylinositol-4-phosphate 5-kinase type 1 beta)
- TUT1 (terminal uridylyl transferase 1, U6 snRNA-specific)
- PLCH2 (phospholipase C eta 2)
- PTPRN2 (protein tyrosine phosphatase receptor type N2)
- CRIM1 (cysteine rich transmembrane BMP regulator 1)
- KDM7A (lysine demethylase 7A)
- ADAM11 (ADAM metallopeptidase domain 11)
- CPNE4 (copine 4)
- IL6R (interleukin 6 receptor)
- PKIB (cAMP-dependent protein kinase inhibitor beta)
- COL25A1 (collagen type XXV alpha 1 chain)
- ITGA11 (integrin subunit alpha 11)
- CRTAC1 (cartilage acidic protein 1)
- LRIG1 (leucine rich repeats and immunoglobulin like domains 1)
- SLC35F4 (solute carrier family 35 member F4)
- NTNG1 (netrin G1)
- MTUS2 (microtubule associated scaffold protein 2)
- ETV1 (ETS variant transcription factor 1)
- CDH8 (cadherin 8)
- EPHA5 (EPH receptor A5)
- PTPRD (protein tyrosine phosphatase receptor type D)
- ANKRD27 (ankyrin repeat domain 27)
- CDC42EP4 (CDC42 effector protein 4)
- NTM (neurotrimin)
- GPC3 (glypican 3)
- RREB1 (ras responsive element binding protein 1)
- MTHFD1L (methylenetetrahydrofolate dehydrogenase (NADP+ dependent) 1 like)
- ADCY8 (adenylate cyclase 8)
- ARHGEF3 (Rho guanine nucleotide exchange factor 3)
- SNTG2 (syntrophin gamma 2)
- DPYD (dihydropyrimidine dehydrogenase)
- FMNL1 (formin like 1)
- RNF32 (ring finger protein 32)
- KIRREL3 (kirre like nephrin family adhesion molecule 3)
- ARRDC2 (arrestin domain containing 2)
- DAPK1 (death associated protein kinase 1)
- TPD52L1 (TPD52 like 1)
- SLC2A13 (solute carrier family 2 member 13)
- ITPR1 (inositol 1,4,5-trisphosphate receptor type 1)
- CDC42EP3 (CDC42 effector protein 3)
- LINGO2 (leucine rich repeat and Ig domain containing 2)
- KLHL14 (kelch like family member 14)
- TFRC (transferrin receptor)
- CDH13 (cadherin 13)
- MINDY3 (MINDY lysine 48 deubiquitinase 3)
- GRB14 (growth factor receptor bound protein 14)
- EXPH5 (exophilin 5)
- PHKB (phosphorylase kinase regulatory subunit beta)
- AJAP1 (adherens junctions associated protein 1)
- IQGAP2 (IQ motif containing GTPase activating protein 2)
- GABRA5 (gamma-aminobutyric acid type A receptor subunit alpha5)

Study: PMC6938365
